SB-219952
Homo sapiens, Probes & Drugs

Targets (90):
- AAK1 (AP2 associated kinase 1): inhibitor; biochemical pActivity 6.34
- CHEK1 (checkpoint kinase 1): inhibitor; biochemical pActivity 5.86
- ABL1 (ABL proto-oncogene 1, non-receptor tyrosine kinase): inhibitor; biochemical pActivity 5.93
- RPS6KA6 (ribosomal protein S6 kinase A6): inhibitor; biochemical pActivity 6.41
- EPHA1 (EPH receptor A1): inhibitor; biochemical pActivity 6.22
- EPHB2 (EPH receptor B2): inhibitor; biochemical pActivity 6.48
- PRKD2 (protein kinase D2): inhibitor; biochemical pActivity 5.98
- PHKG2 (phosphorylase kinase catalytic subunit gamma 2): inhibitor; biochemical pActivity 6.04
- FLT3 (fms related receptor tyrosine kinase 3): inhibitor; biochemical pActivity 5.79
- GSK3A (glycogen synthase kinase 3 alpha): inhibitor; biochemical pActivity 6.64
- CDK7 (cyclin dependent kinase 7): inhibitor; biochemical pActivity 6.7
- EPHA4 (EPH receptor A4): inhibitor; biochemical pActivity 6.31
- TEC (tec protein tyrosine kinase): inhibitor; biochemical pActivity 5.92
- EPHA2 (EPH receptor A2): inhibitor; biochemical pActivity 6.14
- AURKA (aurora kinase A): inhibitor; biochemical pActivity 6.05
- STK10 (serine/threonine kinase 10): inhibitor; biochemical pActivity 6.02
- TNK2 (tyrosine kinase non receptor 2): inhibitor; biochemical pActivity 6.51
- PKN3 (protein kinase N3): inhibitor; biochemical pActivity 6.04
- RET (ret proto-oncogene): inhibitor; biochemical pActivity 6.36
- EPHB3 (EPH receptor B3): inhibitor; biochemical pActivity 6.01
- PTK2 (protein tyrosine kinase 2): inhibitor; biochemical pActivity 6.36
- ACAD11 (acyl-CoA dehydrogenase family member 11): inhibitor; biochemical pActivity 5.88
- MAPK8 (mitogen-activated protein kinase 8): inhibitor; biochemical pActivity 5.92
- TNK1 (tyrosine kinase non receptor 1): inhibitor; biochemical pActivity 6.33
- EPHA5 (EPH receptor A5): inhibitor; biochemical pActivity 6.4
- GSK3B (glycogen synthase kinase 3 beta): inhibitor; biochemical pActivity 6.48
- CSNK1D (casein kinase 1 delta): inhibitor; biochemical pActivity 8.04
- BMP2K (BMP2 inducible kinase): inhibitor; biochemical pActivity 6.06
- CSK (C-terminal Src kinase): inhibitor; biochemical pActivity 6.13
- MAPKAPK2 (MAPK activated protein kinase 2): inhibitor; biochemical pActivity 7.22
- PRKAG2 (protein kinase AMP-activated non-catalytic subunit gamma 2): inhibitor; biochemical pActivity 6.04
- ERN1 (endoplasmic reticulum to nucleus signaling 1): inhibitor; biochemical pActivity 5.66
- PRKACA (protein kinase cAMP-activated catalytic subunit alpha): inhibitor; biochemical pActivity 5.77
- ULK1 (unc-51 like autophagy activating kinase 1): inhibitor; biochemical pActivity 5.9
- MELK (maternal embryonic leucine zipper kinase): inhibitor; biochemical pActivity 5.71
- PAK4 (p21 (RAC1) activated kinase 4): inhibitor; biochemical pActivity 6.2
- LCK (LCK proto-oncogene, Src family tyrosine kinase): inhibitor; biochemical pActivity 6.12
- RIPK2 (receptor interacting serine/threonine kinase 2): inhibitor; biochemical pActivity 6.41
- EPHA7 (EPH receptor A7): inhibitor; biochemical pActivity 5.77
- CSNK1A1 (casein kinase 1 alpha 1): inhibitor; biochemical pActivity 7.35
- DDR1 (discoidin domain receptor tyrosine kinase 1): inhibitor; biochemical pActivity 6.27
- MAPK9 (mitogen-activated protein kinase 9): inhibitor; biochemical pActivity 6.97
- FRK (fyn related Src family tyrosine kinase): inhibitor; biochemical pActivity 5.98
- AXL (AXL receptor tyrosine kinase): inhibitor; biochemical pActivity 6.07
- CSNK2A1 (casein kinase 2 alpha 1): inhibitor; biochemical pActivity 6.28
- YES1 (YES proto-oncogene 1, Src family tyrosine kinase): inhibitor; biochemical pActivity 6.12
- EPHB4 (EPH receptor B4): inhibitor; biochemical pActivity 6.46
- FLT4 (fms related receptor tyrosine kinase 4): inhibitor; biochemical pActivity 6.16
- DYRK1A (dual specificity tyrosine phosphorylation regulated kinase 1A): inhibitor; biochemical pActivity 5.66
- SIK2 (salt inducible kinase 2): inhibitor; biochemical pActivity 6.11
- MAPK10 (mitogen-activated protein kinase 10): inhibitor; biochemical pActivity 7.16
- FGFR1 (fibroblast growth factor receptor 1): inhibitor; biochemical pActivity 5.89
- EPHB1 (EPH receptor B1): inhibitor; biochemical pActivity 6.17
- PRKACB (protein kinase cAMP-activated catalytic subunit beta): inhibitor; biochemical pActivity 5.76
- CLK1 (CDC like kinase 1): inhibitor; biochemical pActivity 6.24
- MARK3 (microtubule affinity regulating kinase 3): inhibitor; biochemical pActivity 5.88
- NLK (nemo like kinase): inhibitor; biochemical pActivity 7.14
- MARK2 (microtubule affinity regulating kinase 2): inhibitor; biochemical pActivity 5.95
- ABL2 (ABL proto-oncogene 2, non-receptor tyrosine kinase): inhibitor; biochemical pActivity 6.26
- PKN1 (protein kinase N1): inhibitor; biochemical pActivity 6.1
- PLK4 (polo like kinase 4): inhibitor; biochemical pActivity 6.23
- PRKAA1 (protein kinase AMP-activated catalytic subunit alpha 1): inhibitor; biochemical pActivity 6.33
- PRKAG1 (protein kinase AMP-activated non-catalytic subunit gamma 1): inhibitor; biochemical pActivity 6.1
- HCK (HCK proto-oncogene, Src family tyrosine kinase): inhibitor; biochemical pActivity 6.09
- CSNK2A3 (casein kinase 2 alpha 3): inhibitor; biochemical pActivity 6.28
- PTK6 (protein tyrosine kinase 6): inhibitor; biochemical pActivity 6.07
- LATS1 (large tumor suppressor kinase 1): inhibitor; biochemical pActivity 5.78
- CSNK1E (casein kinase 1 epsilon): inhibitor; biochemical pActivity 7.56
- MERTK (MER proto-oncogene, tyrosine kinase): inhibitor; biochemical pActivity 5.85
- PRKAA2 (protein kinase AMP-activated catalytic subunit alpha 2): inhibitor; biochemical pActivity 6.16
- PRKD3 (protein kinase D3): inhibitor; biochemical pActivity 5.83
- ERCC2 (ERCC excision repair 2, TFIIH core complex helicase subunit): inhibitor; biochemical pActivity 6.67
- PTK2B (protein tyrosine kinase 2 beta): inhibitor; biochemical pActivity 6.47
- PRKCD (protein kinase C delta): inhibitor; biochemical pActivity 5.82
- MYLK3 (myosin light chain kinase 3): inhibitor; biochemical pActivity 5.61
- ULK3 (unc-51 like kinase 3): inhibitor; biochemical pActivity 5.84
- CAMKK2 (calcium/calmodulin dependent protein kinase kinase 2): inhibitor; biochemical pActivity 6.15
- CDKL5 (cyclin dependent kinase like 5): inhibitor; biochemical pActivity 5.66
- MAP3K11 (mitogen-activated protein kinase kinase kinase 11): inhibitor; biochemical pActivity 6.08
- BTK (Bruton tyrosine kinase): inhibitor; biochemical pActivity 6.14
- NUAK1 (NUAK family kinase 1): inhibitor; biochemical pActivity 5.97
- CSNK2A2 (casein kinase 2 alpha 2): inhibitor; biochemical pActivity 6.15
- BUB1 (BUB1 mitotic checkpoint serine/threonine kinase): inhibitor; biochemical pActivity 5.93
- SRC (SRC proto-oncogene, non-receptor tyrosine kinase): inhibitor; biochemical pActivity 6.1
- GAK (cyclin G associated kinase): inhibitor; biochemical pActivity 6.61
- FER (FER tyrosine kinase): inhibitor; biochemical pActivity 6.38
- CAMK4 (calcium/calmodulin dependent protein kinase IV): inhibitor; biochemical pActivity 5.73
- DDR2 (discoidin domain receptor tyrosine kinase 2): inhibitor; biochemical pActivity 6.01
- RPS6KA3 (ribosomal protein S6 kinase A3): inhibitor; biochemical pActivity 5.75
- MAPK14 (mitogen-activated protein kinase 14): inhibitor; biochemical pActivity 7.01
